Relations of Homo sapiens PCBD2 in curated interaction databases, through Pathway Commons

PCBD2 interacts with AATF (IntAct/BioGRID) [PMID 20211142]; APP (BioGRID) [PMID 21244100, 21832049]; ASCC2 (IntAct/BioGRID) [PMID 20211142]; BCAS2 (IntAct/BioGRID) [PMID 32296183]; BRF1 (IntAct/BioGRID) [PMID 20211142]; C1D (IntAct/BioGRID) [PMID 20211142]; CDC5L (IntAct/BioGRID) [PMID 20211142]; CENPK (IntAct/BioGRID) [PMID 20211142]; CERS3 (IntAct/BioGRID) [PMID 32296183]; CHAF1A (IntAct/BioGRID) [PMID 20211142]; DBT (BioGRID) [PMID 33961781]; DYRK1B (IntAct) [PMID 11980910]; FBXO7 (BioGRID) [PMID 27503909]; GTF2E1 (IntAct/BioGRID) [PMID 20211142]; GUCD1 (IntAct/BioGRID) [PMID 32296183]; HES4 (IntAct/BioGRID) [PMID 20211142]; HNF1A (IntAct/BioGRID) [PMID 11980910, 17353931, 33961781, 35140242]; HNF1B (IntAct/BioGRID) [PMID 33961781, 35140242]; ILF3 (BioGRID) [PMID 22751105]; IRF2BP1 (IntAct/BioGRID) [PMID 20211142]; KCNIP3 (IntAct/BioGRID) [PMID 20211142]; KLC3 (IntAct/BioGRID) [PMID 32296183]; LGALS14 (IntAct/BioGRID) [PMID 32296183]; MAGEA11 (IntAct/BioGRID) [PMID 25416956, 32296183]; MAGEA6 (IntAct/BioGRID) [PMID 32296183].
PCBD2 interacts with MED21 (IntAct/BioGRID) [PMID 20211142]; MED30 (IntAct/BioGRID) [PMID 20211142]; MED4 (IntAct/BioGRID) [PMID 20211142]; MED7 (IntAct/BioGRID) [PMID 20211142]; MET (HPRD) [PMID 15546961]; METAP2 (BioGRID) [PMID 33961781]; MRFAP1 (IntAct/BioGRID) [PMID 32296183]; PBXIP1 (IntAct/BioGRID) [PMID 20211142]; PCBD1 (IntAct/BioGRID) [PMID 20211142, 33961781]; PHF14 (IntAct/BioGRID) [PMID 20211142]; PML (IntAct/BioGRID) [PMID 20211142]; PRKN (BioGRID) [PMID 35256949]; RUNX1T1 (IntAct/BioGRID) [PMID 20211142]; SNW1 (IntAct/BioGRID) [PMID 20211142]; SPG21 (IntAct/BioGRID) [PMID 32296183]; SSX3 (IntAct/BioGRID) [PMID 20211142]; SSX5 (IntAct/BioGRID) [PMID 20211142]; STAT3 (IntAct/BioGRID) [PMID 20211142]; TAL2 (IntAct/BioGRID) [PMID 20211142]; TGIF2LY (IntAct/BioGRID) [PMID 20211142]; USP2-AS1 (BioGRID) [PMID 36359803]; XBP1 (IntAct/BioGRID) [PMID 20211142]; ZZZ3 (IntAct/BioGRID) [PMID 20211142].